Phenotype: sensitive to TOP-53
Species: Schizosaccharomyces pombe
Database: PomBase single-locus phenotype annotations
Description: A phenotype observed in the vegetative growth phase of the life cycle in which cells show increased sensitivity to TOP-53. Cells stop growing (and may die) at a concentration of TOP-53 that allows wild type cells to grow.
Identifier: FYPO:0005919
Synonyms: hypersensitive to TOP-53; sensitive to TOP-53 during vegetative growth
Parent terms: is a increased sensitivity to chemical during vegetative growth

Genes whose perturbation gives this phenotype (3):
- ctp1 (CtIP family endonuclease): ctp1delta (deletion, cell growth assay) PMID:19150433
- mre11 (Mre11 nuclease): mre11-D65N (amino_acid_mutation, Not assayed or wild type, cell growth assay) PMID:19150433
- rad50 (DNA repair protein Rad50): rad50delta (deletion, cell growth assay) PMID:19150433
